regulation of axon regeneration
Homo sapiens, Gene Ontology annotations

Any process that modulates the frequency, rate or extent of axon regeneration.

Identifier: GO:0048679
Parent terms: is a regulation of response to external stimulus; is a regulation of neuron projection regeneration; is a regulation of response to wounding
Regulates: regulates axon regeneration
Child terms with annotated genes: positive regulation of axon regeneration (8); negative regulation of axon regeneration (12); regulation of collateral sprouting of intact axon in response to injury (1); regulation of optical nerve axon regeneration (1)
Aspect: biological process
Evidence codes: IEA electronic annotation; IMP mutant phenotype

Genes annotated directly (1):
- STK24 (serine/threonine kinase 24): involved in, IMP PMID:19855390; IEA

Further genes annotated to more specific terms (20):
CERS2 CNTF EPHA4 FIGNL2 GRN INPP5F KIAA0319 KREMEN1 MIR221 MIR222 MIR431 PTN PTPRS PUM2 RGMA RTCA RTN4R RTN4RL1 SCARF1 SPP1
